# myoblast migration

Organism: Sus scrofa
Source: Gene Ontology annotations
Aspect: biological process
Evidence codes: IBA biological aspect of ancestor; IEA electronic annotation

The orderly movement of a myoblast from one site to another, often during the development of a multicellular organism. A myoblast is a cell type that, by fusion with other myoblasts, gives rise to the myotubes that eventually develop into skeletal muscle fibers.

Genes annotated directly (1):
- MEGF10 (multiple EGF like domains 10): involved in, IBA; IEA

Further genes annotated to more specific terms (3):
- ANXA1 (annexin A1)
- AKIRIN1 (akirin 1)
- MSTN (myostatin)

Identifier: GO:0051451
Parent terms: is a muscle cell migration
Child terms with annotated genes: myoblast migration involved in skeletal muscle regeneration (3)
